microRNA set: DDX60L
Species: Homo sapiens
Database: miEAA, NPInter mature

microRNAs (11):
hsa-miR-124-3p, hsa-miR-130a-3p, hsa-miR-16-2-3p, hsa-miR-192-3p, hsa-miR-195-3p, hsa-miR-215-5p, hsa-miR-23a-3p, hsa-miR-23b-3p, hsa-miR-338-3p, hsa-miR-4282, hsa-miR-506-3p
